Organism: Arabidopsis thaliana
Source: Plant Cistrome DAP-seq (O'Malley et al. 2016)
Assay: DAP-seq on PCR-amplified, unmethylated leaf genomic DNA
Peaks: 924
Target rule: peak summit from 1,000 bp upstream to 200 bp downstream of the gene start

Genes with a peak near their start (324):
ACD11, ACS11, ADF5, AGL49, AIR9, AKR2B, ALG10, AMT1;3, ARV1, AT1G01490, AT1G02320, AT1G03890, AT1G04040, AT1G05380, AT1G07650, AT1G12938, AT1G13448, AT1G14460, AT1G14470, AT1G14960, AT1G15120, AT1G15350, AT1G16670, AT1G19190, AT1G19460,
AT1G22160, AT1G22230, AT1G23050, AT1G23720, AT1G25230, AT1G26680, AT1G27670, AT1G28390, AT1G28580, AT1G31530, AT1G35461, AT1G44010, AT1G48280, AT1G49960, AT1G50750, AT1G54420, AT1G56020, AT1G56700, AT1G58265, AT1G62760, AT1G63720, AT1G64530, AT1G66440, AT1G66460, AT1G68160,
AT1G69150, AT1G72510, AT1G77580, AT1G77600, AT1G78480, AT1G78560, AT1G80200, AT1G80910, AT2G01010, AT2G01020, AT2G01021, AT2G01023, AT2G01480, AT2G01600, AT2G02520, AT2G02835, AT2G02840, AT2G02960, AT2G08986, AT2G16586, AT2G18540, AT2G20280, AT2G20463, AT2G22890, AT2G26160,
AT2G28360, AT2G28370, AT2G32970, AT2G33710, AT2G36440, AT2G36810, AT2G36815, AT2G37140, AT2G39040, AT2G40530, AT2G41890, AT2G42060, AT2G42425, AT2G43800, AT2G44370, AT2G44380, AT3G03272, AT3G03280, AT3G09020, AT3G10900, AT3G13560, AT3G13650, AT3G14067, AT3G14840, AT3G14880,
AT3G16840, AT3G17800, AT3G23270, AT3G26880, AT3G28440, AT3G29410, AT3G29630, AT3G31430, AT3G41979, AT3G45840, AT3G46990, AT3G47980, AT3G48460, AT3G50140, AT3G51010, AT3G52530, AT3G55566, AT3G55573, AT3G55580, AT3G57420, AT3G59210, AT3G59730, AT3G60560, AT3G61290, AT3G61690,
AT3G62570, AT3G63233, AT4G01335, AT4G02715, AT4G03040, AT4G05160, AT4G07786, AT4G08039, AT4G11393, AT4G11745, AT4G14380, AT4G16930, AT4G17280, AT4G17505, AT4G18180, AT4G19860, AT4G20362, AT4G22870, AT4G23432, AT4G24015, AT4G24790, AT4G26255, AT4G26650, AT4G27290, AT4G31470,
AT4G31480, AT4G32020, AT4G33740, AT4G34910, AT4G35850, AT4G37225, AT4G37235, AT4G39270, AT5G01300, AT5G01320, AT5G01710, AT5G01712, AT5G02230, AT5G02330, AT5G03435, AT5G07225, AT5G07230, AT5G07571, AT5G07770, AT5G10340, AT5G10770, AT5G10990, AT5G11000, AT5G14770, AT5G15570,
AT5G17740, AT5G21100, AT5G22315, AT5G27330, AT5G27340, AT5G27850, AT5G35732, AT5G36200, AT5G37478, AT5G38980, AT5G39480, AT5G40900, AT5G42370, AT5G42530, AT5G43420, AT5G45275, AT5G47060, AT5G47940, AT5G52150, AT5G53320, AT5G53330, AT5G54360, AT5G60000, AT5G60010, AT5G61240,
AT5G61970, AT5G63220, AT5G63410, AT5G65910, AT5G67610, ATL15, BBD1, BBX12, BGAL8, BGLU18, BSK2, BZIP60, CER4, CIP7, CIPK5, CIPK9, CSLB02, CSY1, CYN, CYP710A1, CYP711A1, CYP71A19, CYP71B11, DGD2, DGK3,
DIN4, DMP7, DUR3, EDS5, emb1138, ESE2, ETT, EXO70H5, EXP3, FDH, FIP1, G18F, GA2OX8, GAUT11, GEM, GH9B10, GID1B, GLP5, GONST3, GRL, GSL03, GulLO5, HAE, HB-2, HDA6,
HOL1, HSL1, ICK5, ICR1, JAL34, JAZ3, LBD16, LCR21, LCR24, LCR69, LOX5, LSH6, LSH7, MAN1, MGT1, MIR2111a, MIR826a, MSRB7, MT2A, MYB28, MYB34, MYB37, NAC1, NAC6, NADP-ME2,
NAGS1, NAXT1, NEK2, NFU3, NHX3, NIP6;1, NS1, NST1, NTL, OPT5, PAP3, PARP1, PDE135, PEP7, PFD5, PFK1, PHT4;3, PKL, PRN, PSK4, PUB39, PYD1, RALFL27, RAN1, RBL1,
RGF9, RHM1, RIN4, SAG20, SCPL11, SGR5, SIP4, SK 11, SNRK2.5, SVL1, TAF12, TBL3, TRB1, TRM23, TUB1, UBC37, UGD3, UMAMIT38, UPS1, VSP1, VSR6, XDH2, Y14, YUC7

Regulon: HB-1 binding targets
Family: Homeobox
GEO sample: GSM1925372
